Organism: Homo sapiens
Source: Alliance of Genome Resources disease annotations
Evidence codes: IAGP association of genotype and phenotype

Associated genes (1):
- KRT4 (keratin 4): implicated, IAGP

Disease: white sponge nevus 1
A white sponge nevus that has material basis in heterozygous mutation in the keratin-4 gene (KRT4) on chromosome 12q13.
Identifier: DOID:0081287
Synonyms: KRT4-RELATED DISORDER; WSN1
Parent terms: is a white sponge nevus; is a autosomal dominant disease
